Organism: Caenorhabditis elegans
Source: Alliance of Genome Resources disease annotations
Evidence codes: IEA electronic annotation

Associated genes (1):
- pak-1 (Serine/threonine-protein kinase pak-1): implicated via orthology, IEA based on PAK3 (Hsa), Pak3 (Mmu)

Disease: non-syndromic X-linked intellectual disability 30
A non-syndromic X-linked intellectual disability characterized by moderate to severe intellectual disability that has material basis in hemizygous mutation in the PAK3 gene on chromosome Xq23.
Identifier: DOID:0112051
Synonyms: INTELLECTUAL DISABILITY, X-LINKED 30; MRX30; MRX47; XLID30; X-linked intellectual developmental disorder 30; X-linked mental retardation 30
Parent terms: is a non-syndromic X-linked intellectual disability; is a X-linked recessive disease
